Organism: Mus musculus
Source: Gene Ontology annotations
Aspect: molecular function
Evidence codes: IBA biological aspect of ancestor; IEA electronic annotation; ISO sequence orthology

Genes annotated directly (1):
- Hcrt (hypocretin): enables, IBA; ISO; IEA

GO term: type 2 orexin receptor binding
Binding to a type 2 orexin receptor.
Identifier: GO:0031772
Synonyms: OX2 orexin receptor binding; type 2 hypocretin receptor binding
Parent terms: is a orexin receptor binding
